# juvenile amyotrophic lateral sclerosis type 27

Organism: Rattus norvegicus
Source: Rat Genome Database disease ontology annotations
Evidence codes: ISO sequence orthology

An amyotrophic lateral sclerosis that is characterized by early childhood-onset lower extremity spasticity manifesting as toe walking and gait abnormalities, followed by progressive lower motor neuron-mediated weakness without sensory signs or symptoms and that has material basis in heterozygous mutation in the SPTLC1 gene on chromosome 9q22.

Genes annotated directly (1):
- Sptlc1 (serine palmitoyltransferase, long chain base subunit 1): ISO from OMIM; ISO from ClinVar PMID:11242114

Identifier: DOID:0081381
Synonyms: ALS27; AMYOTROPHIC LATERAL SCLEROSIS 27, JUVENILE; amyotrophic lateral sclerosis type 27
Parent terms: is a autosomal dominant disease; is a Juvenile Amyotrophic Lateral Sclerosis
